Organism: Homo sapiens
Source: GenCC gene-disease validity submissions

Genes (1):
- TSHZ1 (teashirt zinc finger homeobox 1): limited (autosomal dominant, Ambry Genetics); limited (autosomal dominant, ClinGen) PMID:17586487 PMID:22152683; limited (autosomal dominant, Illumina) PMID:15834955 PMID:17586487; limited (autosomal dominant, Labcorp Genetics (formerly Invitae)) PMID:17586487 PMID:22152683; 2 more

Disease: aural atresia, congenital
Identifier: MONDO:0011921
